spinal cord injury
Homo sapiens, Enrichr library Enrichr Users Contributed Lists 2020

Set type: gene lists contributed by users
Resource: https://maayanlab.cloud/Enrichr

Genes (18):
- TGFB1 (transforming growth factor beta 1)
- PTGS2 (prostaglandin-endoperoxide synthase 2)
- RHOA (ras homolog family member A)
- IL1B (interleukin 1 beta)
- EGFR (epidermal growth factor receptor)
- VCAN (versican)
- CDC42 (cell division cycle 42)
- BDNF (brain derived neurotrophic factor)
- CCL2 (C-C motif chemokine ligand 2)
- IFNG (interferon gamma)
- MAPK3 (mitogen-activated protein kinase 3)
- RAC1 (Rac family small GTPase 1)
- TNF (tumor necrosis factor)
- GFAP (glial fibrillary acidic protein)
- FOS (Fos proto-oncogene, AP-1 transcription factor subunit)
- TP53 (tumor protein p53)
- MAPK1 (mitogen-activated protein kinase 1)
- MMP9 (matrix metallopeptidase 9)
